GO term: kynurenic acid biosynthetic process
Species: Saccharomyces cerevisiae S288C
Database: Gene Ontology annotations
Description: The chemical reactions and pathways resulting in the formation of kynurenic acid, 4-hydroxyquinoline-2-carboxylic acid.
Identifier: GO:0034276
Synonyms: 4-hydroxyquinoline-2-carboxylic acid biosynthetic process; kynurenic acid anabolism; kynurenic acid biosynthesis; kynurenic acid synthesis
Parent terms: is a kynurenic acid metabolic process; is a monocarboxylic acid biosynthetic process
Aspect: biological process
Evidence codes: IDA direct assay

Genes annotated directly (1):
- BNA3 (kynurenine--oxoglutarate transaminase): involved in, IDA PMID:18205391
